Organism: Danio rerio
Source: FishEnrichr library KEGG 2019
Set type: genes taking part in a curated pathway

Genes (55):
adrm1, ifng1, pomp, psma1, psma2a, psma3, psma4, psma5, psma6a, psma6b, psma6l, psma8, psmb1, psmb10, psmb11a, psmb11b, psmb12, psmb13a, psmb2, psmb3, psmb4, psmb5, psmb6, psmb7, psmb8a,
psmb8f, psmb9a, psmb9b, psmc1a, psmc1b, psmc2, psmc3, psmc4, psmc5, psmc6, psmd1, psmd11a, psmd11b, psmd12, psmd13, psmd14, psmd2, psmd3, psmd4a, psmd4b, psmd6, psmd7, psmd8, psme1, psme2,
psme3, psme4a, psme4b, psmf1, sem1

Set: Proteasome
